mating type determination
Schizosaccharomyces pombe, Gene Ontology annotations

Any process that establishes and transmits the specification of mating type upon an individual. Mating types are the equivalent in microorganisms of the sexes in higher organisms.

Identifier: GO:0007531
Parent terms: is a sex determination
Child terms with annotated genes: mating type switching (30)
Aspect: biological process
Evidence codes: NAS non-traceable author statement

Genes annotated directly (2):
- mat1-Mc (M-specific transcription factor Mc): involved in, NAS
- mat1-Mi (M-specific transcription factor Mi): involved in, NAS

Further genes annotated to more specific terms (30):
brl1 brl2 cbp1 cdc23 ctp1 lsd1 lsd2 msc1 msh2 msh3 pof3 pol1 pxd1 rad16 rad50 rad51 rad52 rad54 rad57 rhp6 rtf1 sap1 set1 shf1 swi1
swi10 swi2 swi3 swi5 swi6
